# regulation of retinoic acid receptor signaling pathway

Organism: Mus musculus
Source: Gene Ontology annotations
Aspect: biological process
Evidence codes: IBA biological aspect of ancestor; IMP mutant phenotype; ISO sequence orthology; ISS sequence or structural similarity

Any process that modulates the frequency, rate or extent of retinoic acid receptor signaling pathway activity.

Genes annotated directly (3):
- Snw1 (SNW domain containing 1): involved in, ISS; ISO
- Dhrs3 (dehydrogenase/reductase 3): involved in, IBA
- Cyp26b1 (cytochrome P450, family 26, subfamily b, polypeptide 1): acts upstream of or within, IMP PMID:23991089

Further genes annotated to more specific terms (10):
- Cnot1 (CCR4-NOT transcription complex, subunit 1)
- Calr (calreticulin)
- Tgif1 (TGFB-induced factor homeobox 1)
- Aldh1a3 (aldehyde dehydrogenase family 1, subfamily A3)
- Zfp536 (zinc finger protein 536)
- Ctbp2 (C-terminal binding protein 2)
- Ezh2 (enhancer of zeste 2 polycomb repressive complex 2 subunit)
- Klf2 (Kruppel-like transcription factor 2 (lung))
- Asxl1 (ASXL transcriptional regulator 1)
- Nr2c1 (nuclear receptor subfamily 2, group C, member 1)

Identifier: GO:0048385
Synonyms: regulation of RAR signaling pathway; regulation of retinoic acid receptor signalling pathway
Parent terms: is a regulation of intracellular signal transduction
Regulates: regulates retinoic acid receptor signaling pathway
Child terms with annotated genes: positive regulation of retinoic acid receptor signaling pathway (5); negative regulation of retinoic acid receptor signaling pathway (7)
